posterior tegmental nucleus
Mus musculus (genes given as human orthologs), Harmonizome dataset Allen Brain Atlas Adult Mouse Brain Tissue Gene Expression Profiles

Set type: tissue
Association: gene-tissue associations by differential expression of gene across tissues
Measurement: gene expression by in situ hybridization

High expression (603):
MGAT3, OR2T8, NSUN4, COLGALT1, TESPA1, SPA17, BARD1, ROPN1L, ZNF202, TWIST2, HPS1, CHCHD2, FAM47A, SEC24A, OR1L8, ZBTB2, LPAR1, PAFAH1B3, UBL3, FGFR4, NR1H4, RBSN, NANOG, PBDC1, AKAP8,
FAM8A1, NUDT22, CCDC120, HCAR2, ARRDC3, ORAI1, MVD, REG3A, AMPD3, RGN, PLAU, FGD5, OMP, GUCY2F, HAPLN2, LRPAP1, ANGPTL1, AP3S2, GPHN, STAT6, YWHAQ, SRFBP1, PPARGC1A, AP3B1, RNF152,
PLIN3, TCERG1, PJVK, NSUN6, CLEC5A, TSC1, ATP2C1, AMTN, DNLZ, GPR142, CA3, CIAO2A, OR8I2, RCAN3, CHCHD5, AMIGO3, VPS52, CSTB, CBFA2T2, OMD, WTIP, P4HTM, RASSF1, PDGFRL, PCSK4,
CD69, PGM3, CYP11A1, OR13C8, SLC17A8, USH2A, MAB21L1, PLOD2, CDH8, GIGYF1, TFF3, KIF13B, PLOD1, CLCN5, AGGF1, FAN1, NGF, IFIT1, USF2, TNFSF13, YWHAE, NAPB, RS1, KRT84, GP1BB,
DCLRE1C, NME1, BLOC1S3, TUBGCP3, NUDT21, ODF4, CLNK, BECN1, PDILT, UBE3A, ZSCAN10, SLC7A13, DNAJC1, ALDOC, NEURL2, SLC36A1, SYNE4, MYRF, G6PC3, CFI, CYTH2, PRR5L, TRAPPC5, TRIM59, GOLGA4,
SLC6A4, CORIN, PRR18, CHCHD1, OR4Q3, MCEMP1, WBP1, P2RY6, MARVELD3, NTRK1, GIMAP4, CNTN4, GPR141, SPTLC3, GATA5, SACK1D, TPH2, SLC22A3, ASPA, PPM1A, ADAM29, JAM3, TMC1, SH3TC1, FGF19,
KLHDC8A, ATPAF2, TEX36, CRAT, SLC25A13, RGS5, PTPN7, HDAC6, HCRTR1, SMAD5, SNRPD2, MRPS15, AMD1, SGPL1, CHD2, FBN1, RAD9A, NDUFA2, RAF1, GALNT6, PLIN1, CHAT, ANKRD6, SLC18A2, CLEC10A,
TMEM216, VSX2, ITPK1, FUT4, MTMR1, MCCC1, DNAJC25, KIF16B, ANKRD24, VCL, GJB3, MKKS, NME5, BCKDHB, SLFN5, VAV1, RBM11, SPAST, NDOR1, COL11A1, PCGF3, AP2M1, DDX3X, SNAP47, LTN1,
PLD4, RHBDL2, NMRAL1, C19orf44, LTAP1, CSTF2, EEF1D, HOXC9, GP2, NUP210, TRAF3IP2, AURKA, MGAT4C, SRPX, KAT8, PSMB2, GALM, TAS2R7, AMBN, MORC3, VIPR2, SNX33, VAPB, OLIG1, A3GALT2,
SYT9, YARS1, ANKRD28, PAX7, JMJD4, SOX5, ACBD5, RAB3GAP1, DYNLT2B, DDIAS, POU2AF3, GALR2, MED19, SHCBP1L, CA13, OPN4, EIF2B3, PPP4R1, SIRT4, SCRIB, SERPIND1, PPP1R3D, OTP, LOC730159, A1BG,
NKAIN3, KCNJ16, LONP2, PPP1R14A, IL27RA, CNR2, ACOT13, CRB1, FBP2, COPA, SLC71A2, INTS4, SLC40A1, SH2D7, PHLPP2, RAB5A, CRYBA2, OVGP1, CACYBP, F2RL2, ACSL5, MSTO1, SACK1H, RAB11A, LCTL,
CCNDBP1, ZFHX4, PGGHG, OSBPL9, SNX6, SERPINB7, IL36B, RELA, COQ4, CPA5, NYX, PFKFB2, CMA1, MOBP, MIP, VASH1, RAB31, POLR2M, APOC2, LAD1, ATF4, SMTNL2, PTBP2, CLASP2, RAD51,
PRCP, FAM124B, LDHD, ATG9B, SH2D1A, RALYL, ZC3H6, PTGER1, PHLPP1, UBP1, AP2A1, DPH2, RAD51C, COPB2, SUCO, STK3, TSHZ2, UGT8, DDC, EIF5, USP54, ADIPOR2, RTKN, BLOC1S2, ARHGEF12,
ACP7, VKORC1L1, CHRDL1, SPOPL, PNOC, CHURC1, RNF166, GFRAL, CERS2, SOX10, ADH4, GCH1, C14orf93, TSSK4, DCC, PRKN, NAP1L4, NRF1, UNC5B, ALDH1A1, NUP133, TMEM41B, CHD5, ERMP1, GMPS,
ARHGAP6, ST3GAL3, FAM78B, CSF1, CD1D, ARHGEF6, BACE1, IFT43, TFAP2C, HELB, RAB30, HAPLN1, TRIP11, PRDX2, USP40, CKLF, HERC2, AGPAT3, TEX11, TUFM, GNAT2, PGAP1, ACSM5, DCST1, TNN,
SLC6A1, SERPINA11, CCSER1, DENND3, SUN3, SLC29A2, HPF1, PDE1C, GPR61, UTS2, ZFYVE16, ZNF559-ZNF177, RER1, NECAP1, PLXNB3, NAP1L3, SEPTIN3, ALLC, CHAF1B, GLS, PEPD, TSSK1B, UCN, PSME1, ANXA1,
CLPTM1L, C19orf53, RASGRP3, CYS1, DUSP12, COMTD1, BRMS1L, ARID1A, SDAD1, PCDHAC1, OPALIN, IPO9, RPE65, PRRT4, SLC29A3, RPGRIP1L, IVD, SCARB2, PURG, SHISA2, ANKS3, IL15RA, AGR3, DENND5A, S100A3,
SUPT4H1, ITGAD, SST, SLC39A11, RRAGB, PEMT, DOK2, CEBPG, UBE2J1, NPAS1, MYF6, EPCAM, MAPK13, SOX8, RNF34, CTNNA3, SLCO3A1, C9orf85, ATP5PF, RBM4, SLC7A7, SEPTIN7, ELOVL1, PLCH1, IDO1,
DOP1B, AFF4, NEIL2, CNTN1, CHRNA5, FAM227B, MTRFR, EVA1B, PCDHB16, IGDCC3, GJC3, CNTRL, RPS28, CHRNA4, TBCD, TMLHE, SEMA4C, M6PR, BAP1, ADH5, RHOA, NOP10, MS4A13, SORCS1, CDS2,
NTF3, ZNF865, TMOD3, GALNT15, LRIT2, DNAH7, MED1, TMEM119, THTPA, INHBE, LIMS1, SPCS1, ZNF652, NUDT11, DENND2B, HR, PPP2R2B, FAM169A, KXD1, PDE3A, MIX23, HMCN1, HTR1A, DENND1B, SLC28A3,
NEIL1, MINDY1, CISH, ZSCAN26, DMAC2L, PDCD1, HOPX, ZNF639, BCL10, EMD, MMACHC, XCL1, PLEKHH1, ARHGEF10, LRRC47, SMG6, BBX, SLC15A3, SEPTIN5, WDFY3, TCF25, CCDC158, DBX1, RUSC2, RIPK2,
LEPROT, CFAP36, AJUBA, CNEP1R1, SERPINB8, MICU2, NAP1L5, RNF111, TNFSF8, SLC35G2, NAA80, ZSCAN29, PHF12, USP9X, ZNF804B, SLC39A7, TNIP3, NDE1, KPNA1, EPS15L1, FCN1, COQ9, FNDC8, TXNL4A, RUNX1,
OTOA, OR4D5, CDT1, HDAC5, MCRIP1, PLEK2, FIG4, CETN1, EPHX2, HEXD, GSTM1, PPFIA2, FGFR2, CLK1, USP39, ETNK2, DNA2, SDHAF3, CLIC4, BBS4, RAB2B, RBPJ, KRT16, ATP8B1, TULP4,
SOS2, SLC35E3, PCID2, APBA1, CRYGN, FBXO3, TGDS, SNX5, NT5C2, CCL28, NHLH2, NUP210L, SH3GLB2, MAPK12, FCF1, ZNF438, PKNOX1, PUF60, KPTN, B3GALT1, GINS1, ZNF397, NOL7, PAX3, TMTC3,
SECISBP2L, GOLGA7, ERAP1

Low expression (468):
ETV1, MOB3C, LPAR4, ATP4B, VEGFC, TP63, ADAMTS14, HPD, CLIP1, HYCC1, PLEC, DDX46, CYSLTR2, TTC28, CTSW, RILP, SERPINA7, GNRH1, SLC9A3, GPR63, NAGLU, OR10P1, IQGAP3, TTC24, PCDH8,
TTC13, XPA, APOH, FNDC3B, PLA2G4D, TTC16, ADAM21, LOC728763, QRFP, SAXO2, CCDC33, NAT14, PRELID2, CDH17, CCDC154, PPIL4, IGFN1, CSTPP1, LIPK, ADAMTS13, CPLX3, MTMR2, ZFAND1, ERP27, PRDX6,
LGALS3, TIPE2, RFX2, SPIN4, C11orf68, CCDC73, SLC17A5, HNRNPA2B1, IL23A, RBM46, RALY, ZNF507, MRPS18C, SLAMF6, CIB4, SERINC4, SLC30A10, FBXO6, CALHM6, COX7A1, PCK2, RBP3, ATP6V0D2, TMEM212, TOMM40,
MAK16, CYP7B1, VCPKMT, MET, MMD, RIBC1, IQGAP2, GMEB2, CA7, SYNGR4, FURIN, SERTAD1, ITPRID1, SHBG, PPP1R3G, ZPLD1, ADGRE1, ZC3H3, HOXC10, CCDC9, RBM22, THAP11, SCAMP2, C16orf46, OBP2B,
EYA1, NALCN, THBS1, EVC2, SH2D4B, AP4S1, SPAG8, IQCK, FCRL1, CSE1L, TMEM215, CRTC1, HEYL, RGMB, INSM1, MMP25, THAP12, PEBP4, MED25, SOST, MEF2A, IL7, KRTDAP, NPL, ICAM5,
TRAM1, TGM4, MANBAL, GOLGA2, SLK, MTA2, HRH3, PNP, SLC41A1, PTGER3, ADIPOR1, CYRIB, SLC66A2, CCDC122, SORCS2, CACNA1S, FIRRM, MS4A2, F2RL3, HAPSTR1, RAB3D, LOC646862, DBX2, KCNK5, TMEM37,
OR52J3, FBXL20, SSTR4, RGS14, RASL10A, DPEP1, TSLIG3A, ELOVL4, RRN3, SCUBE2, REV1, PDZD8, SFTPA1, SKA1, SUSD5, SLC36A3, C2CD4A, AXIN2, GNL1, VIPAS39, METTL23, SLC4A11, SCMH1, LTBR, SPP2,
POR, KRCC1, USP15, MORN5, RASA3, FAM20A, ASGR2, PLEKHO2, CRB2, C1orf210, IL5RA, C9orf78, ZNF638, PHF5A, HHIPL1, AHDC1, IL17RD, SLC46A1, KLC3, AMOTL2, ZBTB37, ENAM, SNTA1, RPH3AL, HLF,
MECOM, PDLIM4, MSH2, GSTO2, FGF9, TSSK2, KCNK4, DRC5, SPTY2D1, PLXND1, SATB2, TSLIG2, SCUBE1, RRP9, CLRN1, THBS2, LGALSL, MESP2, NDST3, PRM3, ABCA12, SBNO2, KCNH6, ZDHHC18, ARB2A,
PRPSAP1, SUN5, GRK1, CD36, XYLB, TRMT13, CABCOCO1, MAX, CCDC175, BCL2L11, MTG2, MMP10, KCTD2, ORC6, ACTRT2, NPPC, NR4A3, FHIP1A, CSNK1A1, HEBP1, ZNF646, GLRX2, U2AF2, OTOP1, MDFIC,
TBX19, KCTD13, TBC1D22B, NEUROD2, ADAD1, SLC30A8, DNASE2B, TMEM202, ORAI3, SLC25A16, CREB3L2, SHLD2, TMEM167B, ESRP1, PPDPF, NSMCE4A, RYBP, SHB, LIMD2, KLHL12, SH3D19, S100A13, CHRNG, POLR1F, IL17RA,
ASIC5, SELENOO, ECD, TRAPPC6B, ZNF775, TRIM31, GULP1, TRIB1, TES, KRT39, GDPGP1, PFN4, CCDC148, PCDHA13, CLDN6, CYB5D2, FOXO1, CABP5, CCDC80, FAM228A, PDE8B, CWC27, PCDHGA5, MS4A7, SLC50A1,
ROR2, TEN1, RHOT2, MOB1B, EIF1AD, ZNF287, FBXO48, ERLIN2, GNB1, TKTL2, APOF, TMEM132D, TAS2R10, VASN, CHTF8, LRRC2, RASAL3, SLC4A5, LAMC3, EAF2, MARK3, CD40LG, GABRA5, ADAD2, EPPIN-WFDC6,
NAA15, PIK3R6, ZGPAT, CFAP54, ROBO2, XPO5, TET3, WFDC9, PRRG2, COL23A1, TCP1, ITPKA, ALPK1, CCDC182, TNFRSF1A, PCDHGB1, C1QTNF5, PTGIR, MYOF, BRPF1, NPM2, MCCC2, PRXL2A, TFAP2B, HERPUD2,
MND1, DUOXA2, SACK1F, CTDNEP1, BICDL2, RTBDN, UHRF2, C2orf69, UNC5C, ARL13B, TMEM252, REEP6, HPGDS, MRPL33, ROR1, TOX4, KATNIP, PDYN, TNNI2, PRRG1, NOL4, SLC7A14, GYPC, RAB5B, SERPINB9,
FBXO47, RAB40B, GPBP1L1, SEH1L, NAIF1, CFAP96, CD14, CITED2, MUTYH, MFAP3, DYTN, SEC16B, NQO1, ZDHHC24, FSTL4, CZIB, SLC66A1, ZKSCAN1, SLCO2B1, LHX2, PHRF1, C8A, TREH, RFC2, ZGRF1,
GSTK1, TAF1C, CDKL3, SF3B3, ZHX2, SERINC2, XRN1, RCCD1, GPR143, FAM81A, ACAP3, LOC152586, UNC13D, SLC44A4, C1orf53, UGGT2, GEMIN8, CYP2R1, PFKFB1, GFY, IRF2BPL, LRP4, MICAL2, FBXO22, CCND3,
CAPN5, PLA2G15, HOXD3, LUM, CSAD, PODN, TMEM131, PKP2, MTX1, STK26, OR51T1, TWIST1, TRAPPC6A, NOC4L, TIA1, NEK2, KLK7, CLMB, CCDC191, TAAR2, GPR183, IFRD1, SMYD4, RSPO2, NAT10,
UPK2, PDXP, PDE7B, OR7C2, MESP1, C3orf62, BRI3, PSPN, ITGBL1, SERTAD2, STXBP5L, COA5, LYAR, PLA2R1, ACE2, PHF2, ECHDC2, MNMIP1
